# imaginal disc-derived male genitalia development (GO:0007485)

Organism: Drosophila melanogaster
Source: FlyEnrichr library GO Biological Process 2018
Set type: genes annotated to a Gene Ontology biological process

Genes (25):
- slpr (slipper)
- en (engrailed)
- Fas2 (Fasciclin 2)
- PDZ-GEF (PDZ domain-containing guanine nucleotide exchange factor)
- Btk (Bruton tyrosine kinase)
- Dr (Drop)
- N (Notch)
- otk (off-track)
- Myo61F (Myosin 61F)
- TfAP-2 (Transcription factor AP-2)
- Dll (Distal-less)
- bsk (basket)
- tnc (tenectin)
- Rab5 (Rab5)
- hep (hemipterous)
- scaf (scarface)
- Vps25 (Vacuolar protein sorting 25)
- puc (puckered)
- otk2 (off-track2)
- Uvrag (UV-resistance associated gene)
- mys (myospheroid)
- dsx (doublesex)
- rpr (reaper)
- Myo31DF (Myosin 31DF)
- Pvr (PDGF- and VEGF-receptor related)
